OPRL1
Homo sapiens, miEAA, miRTarBase mature

microRNAs (26):
- hsa-let-7a-5p
- hsa-let-7b-5p
- hsa-let-7c-5p
- hsa-let-7d-5p
- hsa-let-7e-5p
- hsa-let-7f-5p
- hsa-let-7g-5p
- hsa-let-7i-5p
- hsa-miR-125a-5p
- hsa-miR-125b-5p
- hsa-miR-202-3p
- hsa-miR-324-5p
- hsa-miR-331-3p
- hsa-miR-4319
- hsa-miR-4458
- hsa-miR-4500
- hsa-miR-544b
- hsa-miR-6499-3p
- hsa-miR-6729-3p
- hsa-miR-6733-3p
- hsa-miR-6786-3p
- hsa-miR-6793-3p
- hsa-miR-6801-3p
- hsa-miR-6810-3p
- hsa-miR-7162-3p
- hsa-miR-98-5p
